# common variable immunodeficiency 4

Organism: Mus musculus
Source: Alliance of Genome Resources disease annotations
Evidence codes: IEA electronic annotation

A common variable immunodeficiency that has material basis in homozygous mutation in the BAFFR gene (TNFRSF13C), which encodes the B-cell activating factor receptor, on chromosome 22q13.

Associated genes (1):
- Tnfrsf13c (tumor necrosis factor receptor superfamily, member 13c): implicated via orthology, IEA based on TNFRSF13C (Hsa)

Identifier: DOID:0081147
Synonyms: ANTIBODY DEFICIENCY DUE TO BAFFR DEFECT; CVID4
Parent terms: is a autosomal recessive disease; is a common variable immunodeficiency
